HAMP
Homo sapiens, miEAA, NPInter mature

microRNAs (15):
- hsa-miR-1207-3p
- hsa-miR-1226-3p
- hsa-miR-1321
- hsa-miR-149-3p
- hsa-miR-214-3p
- hsa-miR-3133
- hsa-miR-3148
- hsa-miR-3179
- hsa-miR-3191-3p
- hsa-miR-3202
- hsa-miR-486-3p
- hsa-miR-548b-3p
- hsa-miR-570-3p
- hsa-miR-761
- hsa-miR-92b-3p
